21911355
Homo sapiens, miEAA, miRBase Pubmed precursor

microRNAs (35):
hsa-mir-1295b, hsa-mir-219b, hsa-mir-2682, hsa-mir-4423, hsa-mir-4524a, hsa-mir-4536-1, hsa-mir-4536-2, hsa-mir-4652, hsa-mir-4662a, hsa-mir-4677, hsa-mir-4798, hsa-mir-5001, hsa-mir-548ah, hsa-mir-548aq, hsa-mir-548ar, hsa-mir-548as, hsa-mir-548at, hsa-mir-548au, hsa-mir-548av, hsa-mir-550a-3, hsa-mir-5579, hsa-mir-5580, hsa-mir-5581, hsa-mir-5582, hsa-mir-5583-1,
hsa-mir-5583-2, hsa-mir-5584, hsa-mir-5585, hsa-mir-5586, hsa-mir-5587, hsa-mir-5588, hsa-mir-5589, hsa-mir-5590, hsa-mir-5591, hsa-mir-664b
